# negative regulation of thrombin-activated receptor signaling pathway (GO:0070495)

Organism: Rattus norvegicus
Source: miEAA, GO Annotations indirect mature

microRNAs (1):
rno-miR-34a-5p
